GO term: inositol-1,3,4,5-tetrakisphosphate 3-phosphatase activity
Species: Macaca mulatta
Database: Gene Ontology annotations
Description: Catalysis of the reaction: 1D-myo-inositol 1,3,4,5-tetrakisphosphate + H2O = 1D-myo-inositol 1,4,5-trisphosphate + phosphate.
Identifier: GO:0051717
Parent terms: is a inositol tetrakisphosphate phosphatase activity
Aspect: molecular function
Evidence codes: IEA electronic annotation

Genes annotated directly (1):
- PTEN (phosphatase and tensin homolog): enables, IEA
